# abnormal respiratory electron transport

Organism: Schizosaccharomyces pombe
Source: PomBase single-locus phenotype annotations

A metabolism phenotype observed in the vegetative growth phase of the life cycle in which electron transport involved in cellular respiration is abnormal.

Genes whose perturbation gives this phenotype (5):
- mic19 (protein Mic19): mic19delta (deletion, cell growth assay) PMID:38692277
- mic10 (MICOS complex subunit mic10): mic10delta (deletion, cell growth assay) PMID:38692277
- mic26 (protein Mic26): mic26delta (deletion, cell growth assay) PMID:38692277
- mmc1 (protein Mmc1): mmc1delta (deletion, cell growth assay) PMID:38692277
- mic60 (MICOS complex subunit Mic60): mic60delta (deletion, cell growth assay) PMID:38692277

Identifier: FYPO:0003393
Synonyms: abnormal respiratory electron transport chain; abnormal respiratory electron transport process during vegetative growth
Parent terms: is a abnormal cellular respiration
